Relations of Homo sapiens ADGRF5 in curated interaction databases, through Pathway Commons

ADGRF5 interacts with CABP2 (IntAct/BioGRID) [PMID 32296183]; E2F3 (IntAct) [PMID 22157815]; FNDC3B (IntAct/BioGRID) [PMID 32296183]; H2BC12L (IntAct/BioGRID) [PMID 30021884]; NFYC (IntAct/BioGRID) [PMID 32296183]; RPL13A (IntAct/BioGRID) [PMID 30021884]; SEC13 (IntAct/BioGRID) [PMID 32296183].